meiotic joint molecule formation
Mus musculus, Gene Ontology annotations

The conversion of the paired broken DNA and homologous duplex DNA into a four-stranded branched intermediate, known as a joint molecule, formed during meiotic recombination. These joint molecules contain Holliday junctions on either side of heteroduplex DNA.

Identifier: GO:0000709
Parent terms: is a meiotic cell cycle process; part of reciprocal meiotic recombination
Aspect: biological process
Evidence codes: IBA biological aspect of ancestor

Genes annotated directly (1):
- Psmc3ip (proteasome (prosome, macropain) 26S subunit, ATPase 3, interacting protein): involved in, IBA
